# IRF8 (interferon regulatory factor 8)

Organism: Homo sapiens
Source: ChEA3 tissue library, muscle
Content: genes co-expressed with the factor in samples of this tissue

Co-expressed genes (300):
CD86, IL10RA, C1QA, CYBB, FPR3, LAPTM5, C1QC, C1QB, IKZF1, PIK3CG, AIF1, PTPN6, ARHGAP30, FYB1, HLA-DMB, HLA-DRA, FCGR3A, AOAH, HLA-DPA1, CD74, VSIG4, LYZ, IL2RG, WDFY4, SYK,
CD2, MPEG1, TMC8, HLA-DPB1, CORO1A, DOCK2, IGHM, LCP1, SLCO2B1, CSF1R, STAB1, RNASE6, SIGLEC1, CTSS, JAML, GNA15, MS4A7, P2RY10, CD4, CD8A, GPR174, CD53, CD52, HLA-DQB1, CCR5,
BTK, MS4A6A, BIN2, IGLV2-18, LY86, ITGAM, OTULINL, GFRA2, CD3E, FGD3, NCF4, ARHGAP27, MS4A4A, MRC1, ITGAL, INPP5D, PCK1, HLA-DRB1, DEF6, IGKV4-1, CD8B, CD84, CYTH4, CLEC10A, GZMA,
RNASE1, HCLS1, IGHV6-1, E2F3P1, DOK2, APOBR, FOLR2, PTPRC, TBXAS1, TIMD4, CCR2, GRAP2, UBASH3A, IGHV3-23, IGHV1-2, IGKV1-17, SPI1, CXCL9, CTD-2165H16.3, IGHJ2, TRPM2, DOCK8, NCKAP1L, GGTA1P, PLA2G2A,
PRF1, LILRB5, CD5, TMEM37, IGHV4-4, TRAJ7, HLA-DOA, SGK2, PIK3R5, CD300LF, CCDC88C, RP11-1094M14.8, MS4A14, TRAJ14, LCK, TRAJ37, CCL18, FCER1G, TC2N, CH17-212P11.4, ITGB2, TRAJ26, FCGR2C, HCK, TRAJ1,
CD300LB, TRBC1, LYVE1, MNDA, MS4A1, KLRB1, ARHGAP4, IGLV2-23, SH2D1A, NCF2, SNX10, TIPE2, MYO1G, LPAR5, IGHV3-33, IGKV3-20, TLR8, CD300A, PECAM1, TLR5, FCGR2B, IGHV1OR15-4, RP11-361C13.1, CD209, CD163,
IGHJ3P, GZMB, ARHGAP25, CHRDL1, IGKV1-27, CPA3, NFAM1, SIRPG, IGLV3-1, CD247, EVI2B, IGHV1-46, HLA-DRB3, GZMK, PSTPIP1, IGKV1D-39, ZNF831, LIPE, IGLV2-14, GPR34, TAGAP, ARRB2, IRAG2, PTPRCAP, IGHV3-49,
PDCD1, PDZD2, RP11-848G14.5, MYO1F, SIGLEC7, ADAP2, IGLC2, TFEC, CCR1, CXCR2P1, TRARG1, DAPP1, ATP2A3, ITGB7, IGLV8-61, FGD2, PIK3AP1, IGKV3-15, IGHV3-35, EPB41L4B, SIRPB2, PHYKPL, MGAT4A, CD34, FAM177B,
SCNN1B, NBEAL2, FGD5, RBP4, HBA2, NPL, TYROBP, TOMM20P2, IGHV3-66, IGHV3-7, IGHV3-15, NKG7, MYO15B, BLNK, IGKV1-5, IGKV2-24, IGKC, MYO5C, IGHV4-59, CEBPA, IGHV4-39, IGKV3-11, CD69, IGLC3, GMFG,
IGHV3-48, TRBJ1-3, CD3D, RP11-686D22.10, CA1, TRAJ11, IGHV1-18, GZMH, CD200R1, IGKV3-7, IGHV3-11, FCRL6, IGHV1-69-2, IGLV2-11, PLVAP, FCN1, IGHV3-21, IRF5, FABP4, TRAV12-2, CST7, DGAT2, THEMIS, CH17-224D4.1, TNFRSF1B,
CH17-60O17.5, IGKV1-6, FCGBP, TFF3, SLAMF8, IGHV3-6, THRSP, DENND1C, AOC3, PLEK, SORL1, SLC7A10, ADAMDEC1, IGHV2-26, CEACAM1, CD93, DEFB132, IGHV1-69, ADORA3, IGHV5-51, NCF1, IGLV2-8, LEP, B3GNT3, IGHA1,
IGHV4-55, IGKV1-12, ELMO1, ST6GALNAC1, IGHJ5, IGLV1-47, RP11-402J7.2, JCHAIN, IGKV2D-40, IGLV6-57, NAPSB, TSHZ2, HK3, IGKV1-9, IGHJ4, IGKV1-33, IQGAP2, IGHV4-34, OLFM4, CLDN8, ACSL5, S1PR4, SLC6A7, CLDN3, ALOX5
